Gene list: short humerus
Species: Homo sapiens
Database: Harmonizome dataset HPO Gene-Disease Associations
Description: Underdevelopment of the humerus. (Human Phenotype Ontology, HP_0005792)
Link: http://compbio.charite.de/hpoweb/showterm?id=HP:0005792
Set type: phenotype
Association: gene-phenotype associations by mapping disease genes to disease phenotypes
Measurement: association by data aggregation

Genes (17):
AGPS ATP7A FLNA FLNB GDF5 GNPAT GPC6 GSC IFT122 IHH LMBR1 NOG RECQL4 RNU4ATAC SALL4 TBX3 ZIC3
